# decreased erythrocyte potassium level

Organism: Mus musculus
Source: Mouse Genome Informatics, Mammalian Phenotype annotations of single-gene genotypes

decrease in the amount in red blood cells of potassium

Genes whose perturbation gives this phenotype (1):
- Kel (Kell metallo-endopeptidase): Kel<tm1Slee>/Kel<tm1Slee> PMID:23122227

Identifier: MP:0012370
Parent terms: is a decreased circulating potassium level; is a abnormal erythrocyte potassium level
